Gene list: attachment of mitotic spindle microtubules to kinetochore (GO:0051315)
Species: Saccharomyces cerevisiae
Database: YeastEnrichr library GO Biological Process 2018
Set type: genes annotated to a Gene Ontology biological process

Genes (11):
SPC105, IRC15, ASK1, CSM1, NUF2, MIF2, DAM1, MAD1, CDC28, NDC80, SEH1
